interleukin-6 receptor complex (GO:0005896)
Rattus norvegicus, miEAA, GO Annotations indirect mature

microRNAs (1):
rno-miR-17-5p
